microRNA set: UGGCUCU
Species: Homo sapiens
Database: miEAA, miRBase Seed family mature

microRNAs (1):
hsa-miR-8057
